# axon target recognition

Organism: Mus musculus
Source: Gene Ontology annotations
Aspect: biological process
Evidence codes: IMP mutant phenotype

The process in which an axon recognizes and binds to a set of cells with which it may form stable connections.

Genes annotated directly (4):
- Bdnf (brain derived neurotrophic factor): acts upstream of or within, IMP (occurs in sensory neuron; occurs in vagus ganglion) PMID:15464571; IMP (occurs in sensory neuron; occurs in vestibular ganglion) PMID:15464571
- Foxb1 (forkhead box B1): involved in, IMP PMID:10662642; IMP PMID:11170346
- Stxbp1 (syntaxin binding protein 1): acts upstream of or within, IMP (occurs in CNS neuron (sensu Vertebrata); occurs in future neurohypophysis) PMID:15182301
- Uchl1 (ubiquitin carboxy-terminal hydrolase L1): acts upstream of or within, IMP (occurs in gracilis muscle) PMID:8474599

Identifier: GO:0007412
Parent terms: is a cell communication; part of axonogenesis
